Organism: Mus musculus
Source: miEAA, miRWalk GO mature

microRNAs (11):
- mmu-let-7b-5p
- mmu-miR-149-5p
- mmu-miR-15a-5p
- mmu-miR-181a-5p
- mmu-miR-24-3p
- mmu-miR-324-3p
- mmu-miR-340-5p
- mmu-miR-34b-5p
- mmu-miR-425-5p
- mmu-miR-541-5p
- mmu-miR-7b-5p

microRNA set: GO0045022 early endosome to late endosome transport
